Organism: Homo sapiens
Source: Harmonizome dataset HPO Gene-Disease Associations
Set type: phenotype
Association: gene-phenotype associations by mapping disease genes to disease phenotypes
Measurement: association by data aggregation

Genes (45):
- ZFYVE26 (zinc finger FYVE-type containing 26)
- CLN3 (CLN3 lysosomal/endosomal transmembrane protein, battenin)
- PPOX (protoporphyrinogen oxidase)
- GSS (glutathione synthetase)
- PRKAR1A (protein kinase cAMP-dependent type I regulatory subunit alpha)
- TTC19 (tetratricopeptide repeat domain 19)
- NPC2 (NPC intracellular cholesterol transporter 2)
- SNRPN (small nuclear ribonucleoprotein polypeptide N)
- PAH (phenylalanine hydroxylase)
- SLC12A6 (solute carrier family 12 member 6)
- NDP (norrin cystine knot growth factor NDP)
- EPM2A (EPM2A glucan phosphatase, laforin)
- KCNT1 (potassium sodium-activated channel subfamily T member 1)
- SOBP (sine oculis binding protein homolog)
- PCDH19 (protocadherin 19)
- MECP2 (methyl-CpG binding protein 2)
- ATP13A2 (ATPase cation transporting 13A2)
- DNMT1 (DNA methyltransferase 1)
- TREX1 (three prime repair exonuclease 1)
- ALDH5A1 (aldehyde dehydrogenase 5 family member A1)
- SLC7A7 (solute carrier family 7 member 7)
- HMBS (hydroxymethylbilane synthase)
- HSD17B10 (hydroxysteroid 17-beta dehydrogenase 10)
- NDN (necdin, MAGE family member)
- WFS1 (wolframin ER transmembrane glycoprotein)
- MED12 (mediator complex subunit 12)
- ACADS (acyl-CoA dehydrogenase short chain)
- CACNA1A (calcium voltage-gated channel subunit alpha1 A)
- NPC1 (NPC intracellular cholesterol transporter 1)
- DCAF17 (DDB1 and CUL4 associated factor 17)
- TBC1D7 (TBC1 domain family member 7)
- ABCD1 (ATP binding cassette subfamily D member 1)
- PDGFB (platelet derived growth factor subunit B)
- PDE11A (phosphodiesterase 11A)
- NHLRC1 (NHL repeat containing E3 ubiquitin protein ligase 1)
- VPS13A (vacuolar protein sorting 13 homolog A)
- SLC6A19 (solute carrier family 6 member 19)
- AIP (AHR interacting HSP90 co-chaperone)
- PARK7 (Parkinsonism associated deglycase)
- PAK3 (p21 (RAC1) activated kinase 3)
- GNAS (GNAS complex locus)
- SLC20A2 (solute carrier family 20 member 2)
- ITM2B (integral membrane protein 2B)
- TWNK (twinkle mtDNA helicase)
- PRNP (prion protein (Kanno blood group))

Set: psychosis
A disorder characterized by personality change, impaired functioning, and loss of touch with reality. It may be a manifestation of schizophrenia, bipolar disorder or brain tumor. (Experimental Factor Ontology, EFO_0005407)
Link: http://compbio.charite.de/hpoweb/showterm?id=HP:0000709
